Organism: Mus musculus
Source: Gene Ontology annotations
Aspect: molecular function
Evidence codes: IBA biological aspect of ancestor; IDA direct assay; IEA electronic annotation; ISO sequence orthology; ISS sequence or structural similarity

Genes annotated directly (2):
- Pklr: enables, IDA (occurs in blood) PMID:15155459; IDA (occurs in liver) PMID:7295297; IDA (occurs in plasma) PMID:7295297; IDA (part of glycolytic process; occurs in hepatocyte) PMID:7295297; 4 more
- Pkm: enables, IDA (occurs in metanephros) PMID:7262549; IDA (part of glycolytic process) PMID:7262549; IDA (occurs in heart) PMID:7295297; IDA (occurs in brain) PMID:7295297; 7 more

GO term: pyruvate kinase activity
Catalysis of the reaction: ADP + H+ + phosphoenolpyruvate = ATP + pyruvate.
Identifier: GO:0004743
Parent terms: is a phosphotransferase activity, alcohol group as acceptor
